GOBP_REGULATION_OF_UBIQUITIN_PROTEIN_LIGASE_ACTIVITY
Homo sapiens, MSigDB 2026.2.Hs, GO biological process

regulation of ubiquitin protein ligase activity

Exact source: GO:1904666

Members (10):
USP44 CDC20 MAD2L1 FBXO5 UBE2S FZR1 CDC14B UBE2C MAD2L2 CDKN2A
